# Lung_not_cancer_Harvey06_118genes_HG-U1332.0vsHG-U133A

Organism: Homo sapiens
Source: GeneSigDB
Tissue: Lung not cancer
Study organism: Human
Platform: Affymetrix human genome U133 (HG-U133A and HG-133B)
Source paper: PMID 17115125, SuppTable61

SuppTable 6: Comparison of HG-U133 2.0 vs. HG-U133A results

Genes (90):
- ABHD2 (abhydrolase domain containing 2, acylglycerol lipase)
- ADH7 (alcohol dehydrogenase 7 (class IV), mu or sigma polypeptide)
- AJAP1 (adherens junctions associated protein 1)
- AKR1B10 (aldo-keto reductase family 1 member B10)
- AKR1C2 (aldo-keto reductase family 1 member C2)
- AKR1C3 (aldo-keto reductase family 1 member C3)
- AL035610.1
- ALDH3A1 (aldehyde dehydrogenase 3 family member A1)
- ARAP3 (ArfGAP with RhoGAP domain, ankyrin repeat and PH domain 3)
- ATP6V0A4 (ATPase H+ transporting V0 subunit a4)
- C15orf61 (chromosome 15 open reading frame 61)
- C1orf53 (chromosome 1 open reading frame 53)
- C9orf152 (chromosome 9 open reading frame 152)
- CABYR (calcium binding tyrosine phosphorylation regulated)
- CBR3 (carbonyl reductase 3)
- CCHCR1 (coiled-coil alpha-helical rod protein 1)
- CDKN1C (cyclin dependent kinase inhibitor 1C)
- CHPT1 (choline phosphotransferase 1)
- CLIP4 (CAP-Gly domain containing linker protein family member 4)
- CNN3-DT (CNN3 divergent transcript)
- CSGALNACT1 (chondroitin sulfate N-acetylgalactosaminyltransferase 1)
- CX3CL1 (C-X3-C motif chemokine ligand 1)
- CYP1B1 (cytochrome P450 family 1 subfamily B member 1)
- DCPS (decapping enzyme, scavenger)
- DEF8 (differentially expressed in FDCP 8 homolog)
- EPB41L2 (erythrocyte membrane protein band 4.1 like 2)
- EXOSC10 (exosome component 10)
- FBRSL1 (fibrosin like 1)
- FDPS (farnesyl diphosphate synthase)
- FMC1 (formation of mitochondrial complex V assembly factor 1)
- FOXA2 (forkhead box A2)
- FZD8 (frizzled class receptor 8)
- GADD45B (growth arrest and DNA damage inducible beta)
- GPX2 (glutathione peroxidase 2)
- H3-3B (H3.3 histone B)
- HIPK2 (homeodomain interacting protein kinase 2)
- HTATIP2 (HIV-1 Tat interactive protein 2)
- IL4R (interleukin 4 receptor)
- KCNB1 (potassium voltage-gated channel subfamily B member 1)
- KDM5C (lysine demethylase 5C)
- KHSRP (KH-type splicing regulatory protein)
- KIAA0513 (KIAA0513)
- KLHDC7A (kelch domain containing 7A)
- LAMB3 (laminin subunit beta 3)
- LUC7L2 (LUC7 like 2, pre-mRNA splicing factor)
- MAOB (monoamine oxidase B)
- ME1 (malic enzyme 1)
- MT1F (metallothionein 1F)
- MUCL1 (mucin like 1)
- N4BP1 (NEDD4 binding protein 1)
- NICN1 (nicolin 1, tubulin polyglutamylase complex subunit)
- NISCH (nischarin)
- NQO1 (NAD(P)H quinone dehydrogenase 1)
- NT5E (5'-nucleotidase ecto)
- NXN (nucleoredoxin)
- PANK1 (pantothenate kinase 1)
- PCSK6 (proprotein convertase subtilisin/kexin type 6)
- PGCKA1 (PDCD10 and GCKIII kinases associated 1)
- PHEX (phosphate regulating endopeptidase X-linked)
- PIM3 (Pim-3 proto-oncogene, serine/threonine kinase)
- PIR (pirin)
- PLEKHS1 (pleckstrin homology domain containing S1)
- PPP1R8 (protein phosphatase 1 regulatory subunit 8)
- PRDX1 (peroxiredoxin 1)
- PRXL2B (peroxiredoxin like 2B)
- RASSF10 (Ras association domain family member 10)
- RDH11 (retinol dehydrogenase 11)
- RHOU (ras homolog family member U)
- RNFT2 (ring finger protein, transmembrane 2)
- RPL35A (ribosomal protein L35a)
- SAA4 (serum amyloid A4, constitutive)
- SEC14L3 (SEC14 like lipid binding 3)
- SKI (SKI proto-oncogene)
- SLC2A1 (solute carrier family 2 member 1)
- SPON2 (spondin 2)
- SRPX2 (sushi repeat containing protein X-linked 2)
- SUSD4 (sushi domain containing 4)
- SYNE3 (spectrin repeat containing nuclear envelope family member 3)
- TALDO1 (transaldolase 1)
- TCF7L1 (transcription factor 7 like 1)
- TFEB (transcription factor EB)
- TKT (transketolase)
- TLE2 (TLE family member 2, transcriptional corepressor)
- TMEM97 (transmembrane protein 97)
- UCHL1 (ubiquitin C-terminal hydrolase L1)
- UGT1A1 (UDP glucuronosyltransferase family 1 member A1)
- USP42 (ubiquitin specific peptidase 42)
- WNK4 (WNK lysine deficient protein kinase 4)
- ZNF232 (zinc finger protein 232)
- ZNF512B (zinc finger protein 512B)
